Organism: Homo sapiens
Source: Harmonizome dataset CCLE Cell Line Gene Mutation Profiles
Set type: cell line
Association: gene-cell line associations by mutation of gene in cell line
Measurement: gene mutation by hybrid capture sequencing

Genes (157):
ABCA3 ABCC3 ADAM12 ADAM28 ADAM32 ADAMTS18 ADGRB1 ADGRG4 AKAP12 ALPK1 ALS2 ATP13A5 AURKC BCL6 BLM BTK CACNB2 CATSPERB CCNT1 CD44 CDC25C CEP43 CERT1 CLTCL1 COQ8A
CREB3L2 CYLD CYP17A1 DDR1 DDR2 DDX6 DLC1 DNAH8 EGF EIF4G1 EPHA2 EPHA3 EPHA4 EPHA6 EPHA7 EPHB2 FANCI FBN1 FGFR3 FLI1 FLT4 FMN2 FN1 FNBP1 FSCB
GLI3 GNAS GRIA3 GTSE1 HCK HERC2 HGF HNF1A HORMAD1 HSP90AA1 HSP90B1 HSPB8 IDH2 IL1R1 ILK INPP4B INSRR ITGB6 ITPR2 KDR KDSR KMT2C KRAS LAMA1 LIFR
LMO2 LRRK2 MAMDC4 MAML3 MAP2K1 MAP3K14 MATK MECOM MET MOK MPPED2 MSH6 MSI2 MYC MYLK MYO18B MYO3A NCAM1 NEK3 NEK5 NF1 NFATC1 NFIA NLK NLRP10
NPAP1 NPAT NR1H2 NRAS NUP98 PAPPA PAX3 PCSK7 PEX5L PGGT1B PIK3C2A PIK3C2G PIP5K1A PKHD1 PKN1 PMS1 PRAG1 PREX2 PRKDC PRKG1 PTCH1 PTK6 RASA3 RASGRF1 RECQL4
RGL1 RICTOR ROBO2 RPS6 RPS6KL1 RRM2 SACS SCARA5 SEPTIN5 SERPINB4 SIK2 SLCO4A1 STK25 STK31 SULF1 TAOK3 TEC TFR2 TIAM1 TLX1 TNFSF10 TOPBP1 TP53 TPH1 TPR
TRIO TRPS1 TTN VRK1 XPO4 ZBTB16 ZNF608

Gene list: KMM1
A immortal mouse cell line cell that has the characteristics: Human myeloma. Lambda- chain producing. (Cell Line Ontology, CLO_0050164)
